Relations of Homo sapiens EXOC3L2 in curated interaction databases, through Pathway Commons

EXOC3L2 interacts with BIK (IntAct/BioGRID) [PMID 32296183]; EXOC4 (BioGRID) [PMID 21566143]; GAGE12F (IntAct/BioGRID) [PMID 32296183]; GAGE12G (IntAct/BioGRID) [PMID 32296183]; GAGE12I (IntAct/BioGRID) [PMID 32296183]; GAGE2D (BioGRID) [PMID 32296183]; GAGE7 (BioGRID) [PMID 32296183]; GAGE8 (BioGRID) [PMID 32296183]; GPR148 (IntAct/BioGRID) [PMID 32296183]; HSPA8 (IntAct/BioGRID) [PMID 28514442]; MDC1 (IntAct/BioGRID) [PMID 29656893]; MIPEP (IntAct/BioGRID) [PMID 28514442, 33961781]; MRPL12 (IntAct/BioGRID) [PMID 32296183]; SIAH1 (IntAct/BioGRID) [PMID 28514442, 33961781]; TNFSF18 (IntAct/BioGRID) [PMID 32296183].